# Thioridazine

Organism: Homo sapiens
Source: Harmonizome dataset DrugBank Drug Targets
Set type: drug
Association: protein-drug associations by manual literature curation
Measurement: association by literature curation

A phenothiazine derivative having a methylsulfanyl subsitituent at the 2-position and a (1-methylpiperidin-2-yl)ethyl] group at the N-10 position. (Chemical Entities of Biological Interest Ontology, CHEBI_9566)

Genes (11):
- CYP1A2 (cytochrome P450 family 1 subfamily A member 2)
- CYP2C8 (cytochrome P450 family 2 subfamily C member 8)
- DRD2 (dopamine receptor D2)
- KCNH2 (potassium voltage-gated channel subfamily H member 2)
- DRD1 (dopamine receptor D1)
- ADRA1B (adrenoceptor alpha 1B)
- HTR2A (5-hydroxytryptamine receptor 2A)
- CYP2E1 (cytochrome P450 family 2 subfamily E member 1)
- CYP2C19 (cytochrome P450 family 2 subfamily C member 19)
- ADRA1A (adrenoceptor alpha 1A)
- CYP2C9 (cytochrome P450 family 2 subfamily C member 9)

Link: http://www.drugbank.ca/drugs/DB00679
